replication fork arrest
Aspergillus nidulans FGSC A4, Gene Ontology annotations

Any process that stops, prevents, or reduces the frequency, rate or extent of DNA replication by impeding the progress of the DNA replication fork. Replication fork arrest is one of the 'quality control' processes ensuring that DNA-dependent DNA replication occurs correctly. DNA replication fork arrest during DNA-dependent DNA replication is not known to occur outside of cases where a replication error needs to be prevented or corrected.

Identifier: GO:0043111
Synonyms: negative regulation of DNA replication at replication fork barrier; replication fork blocking; replication fork stalling
Parent terms: is a DNA-templated DNA replication maintenance of fidelity; is a negative regulation of DNA-templated DNA replication
Aspect: biological process
Evidence codes: IBA biological aspect of ancestor; IEA electronic annotation

Genes annotated directly (3):
- ANIA_01708 (mismatch repair ATPase MSH6): involved in, IEA
- ANIA_06977 (Chromosome segregation in meiosis protein 3): involved in, IBA
- tof1 (putative DNA repair protein (Tof1)): involved in, IBA
